Organism: Rattus norvegicus
Source: Rat Genome Database disease ontology annotations
Evidence codes: ISO sequence orthology

Genes annotated directly (3):
- Tslp (thymic stromal lymphopoietin): susceptibility, ISO PMID:19273626
- Ifng (interferon gamma): ISO from CTD PMID:20864659
- Mpo (myeloperoxidase): ISO from CTD PMID:20864659

Disease: trichuriasis
A parasitic helminthiasis infectious disease that involves parasitic infection located in intestine in humans, has material basis in Trichuris trichiura, which is transmitted by ingestion of food contaminated with egg-carrying soil. The infection has symptom abdominal pain, has symptom diarrhea, has symptom rectal prolapse and has symptom growth retardation.
Identifier: DOID:1252
Synonyms: infection by Trichuris trichura; trichocephaliases; Trichocephaliasis; Trichuriases; Trichuriasis infection; trichuris trichiura infection
Parent terms: is a intestinal disease; is a Enoplida Infections
